D-mannose binding
Schizosaccharomyces pombe, Gene Ontology annotations

Binding to mannose, a monosaccharide hexose, stereoisomeric with glucose, that occurs naturally only in polymerized forms called mannans.

Identifier: GO:0005537
Parent terms: is a monosaccharide binding
Aspect: molecular function
Evidence codes: EXP inferred from experiment; IBA biological aspect of ancestor; IDA direct assay

Genes annotated directly (4):
- SPOM_SPCC126.08C (lectin family glycoprotein receptor): enables, IBA
- gbs1 (glucosidase II beta subunit Gbs1): enables, EXP PMID:23609449
- gpt1 (UDP-glucose--glycoprotein glucosyltransferase Gpt1): enables, IDA PMID:7982990
- emp46 (lectin family glycoprotein receptor): enables, IBA
